Organism: Homo sapiens
Source: miEAA, NPInter precursor

microRNAs (4):
hsa-mir-150 hsa-mir-216b hsa-mir-32 hsa-mir-421

microRNA set: CCNC
